Organism: Rattus norvegicus
Source: Rat Genome Database disease ontology annotations
Evidence codes: ISO sequence orthology

Genes annotated directly (34):
- Mchr1 (melanin-concentrating hormone receptor 1): onset, ISO PMID:16186414
- Cyp7a1 (cytochrome P450 family 7 subfamily A member 1): treatment, ISO PMID:27051590
- Scarb1 (scavenger receptor class B, member 1): treatment, ISO PMID:27051590
- Vldlr (very low density lipoprotein receptor): treatment, ISO PMID:27051590
- Cyp2e1 (cytochrome P450, family 2, subfamily e, polypeptide 1): ISO PMID:12883487
- Bbs4 (Bardet-Biedl syndrome 4): susceptibility, ISO PMID:17003356
- Cck (cholecystokinin): ISO PMID:17443025
- Ager (advanced glycosylation end product-specific receptor): treatment, ISO PMID:22828946
- Acss2 (acyl-CoA synthetase short-chain family member 2): treatment, ISO PMID:22384010
- Pparg (peroxisome proliferator-activated receptor gamma): ISO from ClinVar PMID:25157153
- Ctnnbl1 (catenin, beta like 1): susceptibility, ISO PMID:19245693
- Ghrl (ghrelin and obestatin prepropeptide): ISO PMID:19188925
- Pcsk1 (proprotein convertase subtilisin/kexin type 1): ISO PMID:11874690
- Pomc (proopiomelanocortin): ISO PMID:11874690
- Ntrk2 (neurotrophic receptor tyrosine kinase 2): onset, ISO PMID:16702999
- Kcnma1 (potassium calcium-activated channel subfamily M alpha 1): ISO from CTD PMID:21708048
- Ksr2 (kinase suppressor of ras 2): ISO from CTD PMID:29273807
- Adcy3 (adenylate cyclase 3): ISO from CTD PMID:29311637
- Lepr (leptin receptor): ISO from CTD PMID:9537324
- Lpin1 (lipin 1): ISO PMID:17563064
- Ppara (peroxisome proliferator activated receptor alpha): treatment, ISO PMID:27051590
- Mc4r (melanocortin 4 receptor): ISO PMID:11443223; ISO PMID:12588803; ISO from CTD PMID:29273807
- Hif1a (hypoxia inducible factor 1 subunit alpha): ISO PMID:16046292
- Aqp7 (aquaporin 7): ISO PMID:17566090
- Apln (apelin): ISO PMID:15970339; ISO PMID:19756893
- Npy2r (neuropeptide Y receptor Y2): ISO PMID:15855352
- Il1rn (interleukin 1 receptor antagonist): ISO PMID:11889184
- Hmgcr (3-hydroxy-3-methylglutaryl-CoA reductase): treatment, ISO PMID:27051590
- Ppargc1a (PPARG coactivator 1 alpha): treatment, ISO PMID:27051590
- Nppb (natriuretic peptide B): ISO PMID:17273651
- Cpe (carboxypeptidase E): ISO PMID:12530526
- Lep (leptin): ISO from CTD PMID:15070752
- Apob (apolipoprotein B): treatment, ISO PMID:27051590
- Bdnf (brain-derived neurotrophic factor): ISO from CTD PMID:21708048

Shown not to apply (1):
- Ctnnbl1 : no association, ISO PMID:19228371

Further genes annotated to more specific terms (1):
- Cep19 (centrosomal protein 19)

Disease: morbid obesity
The condition of weighing two, three, or more times the ideal weight, so called because it is associated with many serious and life-threatening disorders. In the BODY MASS INDEX, morbid obesity is defined as having a BMI greater than 40.0 kg/m2.
Identifier: DOID:11981
Synonyms: morbid obesities; severe obesities; severe obesity
Parent terms: is a obesity
Child terms with annotated genes: congenital leptin deficiency (2); Morbid Obesity and Spermatogenic Failure (1); Leptin Receptor Deficiency (1)
